Set: Muscular stiffness
Species: Homo sapiens
Database: Enrichr library DisGeNET
Set type: genes associated with a disease
Resource: https://www.disgenet.org

Genes (43):
INPP5K SLC6A5 PRLR ACADVL CLCN1 KRAS GLRA1 FBN1 GPHN GABRA3 ARX STIM1 TPM3 GAD2 ATP2A1 TNFRSF1A SCN4A YY1AP1 CLC TTN GBA1 ACADL LDHA RNU4ATAC GLRB
KCNJ18 REEP2 ESR1 CRYAB KBTBD13 FGFR1 CACNA1S CPT2 HINT1 CAVIN1 TOR1A DHCR24 MYOT SIL1 LRRK2 ACHE SLC2A1 PRKAR1B
